# lipid droplet disassembly

Organism: Rattus norvegicus
Source: Gene Ontology annotations
Aspect: biological process
Evidence codes: ISO sequence orthology; ISS sequence or structural similarity

The disaggregation of a lipid particle into its constituent components.

Genes annotated directly (7):
- Chka (choline kinase alpha): acts upstream of positive effect, ISO
- Kat5 (lysine acetyltransferase 5): acts upstream of positive effect, ISS; ISO
- Plin2 (perilipin 2): involved in, ISO
- Plin3 (perilipin 3): involved in, ISO
- Pnpla2 (patatin like domain 2, triacylglycerol lipase): involved in, ISO
- Prkaa1 (protein kinase AMP-activated catalytic subunit alpha 1): acts upstream of positive effect, ISS; ISO
- Prkaa2 (protein kinase AMP-activated catalytic subunit alpha 2): acts upstream of positive effect, ISS; ISO

Identifier: GO:1905691
Synonyms: adiposome disassembly; lipid body disassembly; lipid droplet reserve breakdown; lipid particle disassembly
Parent terms: is a lipid droplet organization; is a organelle disassembly
